oxidative stress
Homo sapiens, Harmonizome dataset GAD Gene-Disease Associations

condition characterized by an accumulation of free radical groups in the body, which creates a potentially unstable and damaging cellular environment linked to tissue damage, accelerated aging, and degenerative disease; can result from many factors, including exposure to alcohol, medications, poor nutrition, trauma, cold or toxins; may be indicated by low antioxidant levels measured in blood plasma (Mammalian Phenotype Ontology, MP_0003674)

Set type: disease
Association: gene-disease associations curated from genetic association studies
Measurement: genetic association by data aggregation from genome-wide association and other genetic association studies

Genes (19):
NOS3 GSTO1 NOS1 GSTM1 GSTT1 UCP1 VEGFA UCP2 NQO1 GSTP1 PON2 CYBA SOD3 SOD2 TNF NOS2 PLAT SERPINE1 PON1
